Organism: Dictyostelium discoideum
Source: Gene Ontology annotations
Aspect: molecular function
Evidence codes: IBA biological aspect of ancestor

Genes annotated directly (3):
- DDB_G0272420 (hypothetical protein): enables, IBA
- DDB_G0272530 (hypothetical protein): enables, IBA
- DDB_G0287427 (hypothetical protein): enables, IBA

GO term: receptor antagonist activity
The activity of a gene product that interacts with a receptor to decrease the ability of the receptor agonist to bind and activate the receptor.
Identifier: GO:0048019
Parent terms: is a signaling receptor inhibitor activity
